# (R)-2-hydroxyglutarate dehydrogenase activity

Organism: Aspergillus nidulans FGSC A4
Source: Gene Ontology annotations
Aspect: molecular function
Evidence codes: IBA biological aspect of ancestor

Catalysis of the reaction: (R)-2-hydroxyglutarate + acceptor = 2-oxoglutarate + reduced acceptor.

Genes annotated directly (2):
- ANIA_02696 (uncharacterized protein): enables, IBA
- ANIA_11045 (FAD-binding oxidoreductase): enables, IBA

Further genes annotated to more specific terms (1):
- ANIA_08866 (D-3-phosphoglycerate dehydrogenase)

Identifier: GO:0051990
Synonyms: D-2-hydroxyglutarate dehydrogenase activity
Parent terms: is a oxidoreductase activity, acting on CH-OH group of donors
Child terms with annotated genes: (R)-2-hydroxyglutarate (NAD+) dehydrogenase activity (1)
